Organism: Homo sapiens
Source: MSigDB 2026.2.Hs, Human Phenotype Ontology

Members (41):
ALG12 ATN1 BICD2 BLTP1 CHST11 CNTN1 COASY COG7 CTNNB1 CTU2 DOK7 DST EBP EVC EVC2 FILIP1 FLNA MADD MECOM MED25 MOGS MYBPC1 MYH3 MYOD1 NALCN
NEK9 OTUD5 PI4KA PLOD3 PPP1R21 PRKDC PTF1A SAMD9 SETBP1 SNAPIN TMEM94 TNNI2 TNNT3 TPM2 UGGT1 WDR83OS

Set: HP_OVERLAPPING_FINGERS
Overlapping fingers. A finger resting on the dorsal surface of an adjacent digit when the hand is at rest. [https://orcid.org/0000-0002-0736-9199, PMID:19125433]
Exact source: HP:0010557
